KDM6A
Homo sapiens, miEAA, miRTarBase mature

microRNAs (14):
- hsa-miR-3605-5p
- hsa-miR-6858-5p
- hsa-miR-3915
- hsa-miR-6719-3p
- hsa-miR-1224-5p
- hsa-miR-4526
- hsa-miR-1185-5p
- hsa-miR-3679-5p
- hsa-miR-6730-3p
- hsa-miR-218-5p
- hsa-miR-6509-5p
- hsa-miR-526b-5p
- hsa-miR-4689
- hsa-miR-3660
